# ornithine transport (GO:0015822)

Organism: Mus musculus
Source: miEAA, GO Annotations indirect mature

microRNAs (14):
- mmu-miR-466d-5p
- mmu-miR-26b-5p
- mmu-miR-122-5p
- mmu-miR-124-3p
- mmu-miR-466i-5p
- mmu-miR-30e-5p
- mmu-miR-24-3p
- mmu-miR-149-5p
- mmu-miR-296-5p
- mmu-miR-340-5p
- mmu-miR-26a-5p
- mmu-miR-5101
- mmu-miR-466l-5p
- mmu-miR-466k
